GO term: glycogen metabolic process
Species: Candida albicans SC5314
Database: Gene Ontology annotations
Description: The chemical reactions and pathways involving glycogen, a polydisperse, highly branched glucan composed of chains of D-glucose residues in alpha-(1->4) glycosidic linkage, joined together by alpha-(1->6) glycosidic linkages.
Identifier: GO:0005977
Synonyms: glycogen metabolism
Parent terms: is a energy reserve metabolic process; is a glucan metabolic process
Child terms with annotated genes: glycogen biosynthetic process (5); glycogen catabolic process (9)
Aspect: biological process
Evidence codes: IBA biological aspect of ancestor

Genes annotated directly (1):
- UGP1 (UTP glucose-1-phosphate uridylyltransferase): involved in, IBA

Further genes annotated to more specific terms (12):
- GAC1 (protein phosphatase regulator)
- CAALFM_C302930WA (uncharacterized protein)
- CAALFM_C100860WA (uncharacterized protein)
- GLC3 (1,4-alpha-glucan branching enzyme)
- CAALFM_C405350WA (uncharacterized protein)
- GPH1 (glycogen phosphorylase)
- CAALFM_C103330CA (uncharacterized protein)
- ATG12
- SPO72 (Spo72p)
- ATG18
- GSY1 (glycogen (starch) synthase)
- GDB1 (bifunctional 4-alpha-glucanotransferase/amylo-alpha-1,6-glucosidase)
